Compound: Harmol hydrochloride
Species: Homo sapiens
Database: DSigDB
Evidence: PubChem bioassay activity

Targets (2):
- CYP3A4 (cytochrome P450 family 3 subfamily A member 4): Potency 25.1189 uM
- TDP1 (tyrosyl-DNA phosphodiesterase 1): Potency 8.1995 uM; Potency 12.9953 uM
